Organism: Homo sapiens
Source: GTRD 20.06 (part 5 of 8)
Method: at least one ChIP-seq meta-cluster of the factor in the promoter, -1000 to +100 bp from the transcription start site

Bound genes, continued:
PLEKHO2, RAB40B, ASGR2, ENSG00000213234, COL14A1, FOXJ3, ELN-AS1, RPL17P2, SKOR1-AS1, CFAP53, DHRS4-AS1, ZNF816, LOC124904972, TIMM8B, JMJD8, MUC22, TBKBP1, ENSG00000271581, LOC283683, SH2D5, FBXO46, LINC01276, ENSG00000260806, ENSG00000227934, DFFA,
EIF1, LOC100131496, TSPAN9, AP001172.2, TBX1, SFT2D2, FGF8, LINC01833, GET4, CST4, TBC1D4, ENSG00000264527, ENSG00000262141, LOC105372165, C5orf63, PRELID3B, MIGA1, POLR3G, ABCA11P, LOC100507250, NOL10, ENSG00000279742, TPGS1, PSMC5, FERRY3,
AC006003.1, ENSG00000265008, COG7, ENSG00000266086, AC084082.1, ZNF311, KGD4, ELK4, AL139383.1, SLC22A14, AC114956.3, NFE2L3, ENSG00000206145, AK1, TRBV13, NUP54, VAC14, MTSS1, AC092295.1, MRC2, STAP1, GABBR1, RASD1, LOC105376292, SMIM15,
ELFN2, FTO, FAM162A, CSRP1, LINC01347, MFF, UBE2I, HS3ST5, ENSG00000256035, AC245884.8, ARHGAP27P1-BPTFP1-KPNA2P3, BLTP3B-DT, DHRS2, ENSG00000264538, GPATCH4, AL137009.1, RNU2-34P, KDM7A-DT, AF241728.1, RAB5C, COP1, IGHV3-13, DNASE1, SCARA5, PARP4,
TSC22D3, FAM32A, EIF2AK4, SETD1A, TRPM1, CDK7, ENSG00000261832, CFAP74, SOCS2, TUBGCP6, USP3, AC106874.1, ESYT2, LINC03040, TRIQK, NR2E1, RNU6ATAC31P, RAPGEF3, AL354919.2, CUL4A, PRSS36, RN7SL150P, PI4KAP1, STX11, DUS3L,
TACC3, AMMECR1L, BBX, BRD3, CDIPT, PTPRE, BTNL9, AC006504.7, FOXA1, ENSG00000253993, CCNJ, RAB3A, TTC14-DT, AC233992.3, ZNF213-AS1, RBFA, RPL6P31, POLM, ENSG00000228146, INSIG2, ENSG00000280137, DUSP7, SBF2-AS1, CRLS1, LNCTAM34A,
MEN1, ENSG00000250362, DONSON, RPS14, RAB5B, TXNL4A, TIMM9, KCTD6, PGK2, SELENOH, PANK2, AAK1, CKLF-CMTM1, ARL5B, AC015912.3, NCR1, LAMTOR1, PARP6, MRPL3, ZNF790-AS1, SLMAP, PIAS3, PBX1-AS1, BCAT2, ENSG00000265293,
EDAR, AC010280.1, CNNM4, ENSG00000230021, RN7SKP235, TRIM17, ARL6IP1, SLC25A24, ADSL, AMOT, LOC124900520, NAF1, LRIF1, RN7SL211P, ENKD1, TUBG2, ZNF773, AL583722.1, CRLF1, SLC22A5, KIAA0319L, ENSG00000260170, LOC105376805, PROZ, LRRK1,
ENSG00000236008, AC007991.3, CFLAR-AS1, ESPN, PDCD1LG2, ZBED1, SNORA40B, STT3B, RBAK-RBAKDN, ENSG00000176700, UAP1, SMURF1, DDAH1, ENSG00000226912, ROBO4, MAP4K3, SRPRA, VAMP7, AC079949.1, ENSG00000246263, PANK3, ZNF350, SUSD4, ARID1A, FDPS,
NRP1, OLFML3, ANKRD13B, AC013436.1, EIF4G2, MTG1, AC020910.5, ENSG00000233225, OR4K15, ENSG00000280057, VIPAS39, ENSG00000225259, LINC00896, AC068295.1, ENSG00000267173, ENSG00000230630, SHCBP1, RABGGTA, SERHL, MYMK, HHEX, IGF1R, AQP9, USP2, RPL21,
ARHGAP19, PRKCSH, SENP3, BISPR, SLC22A23, ENSG00000262304, HDGF, RN7SL621P, SRGN, ENSG00000264545, VIPR1, POLE2, RNF145, AIRIM, KDELR1, AP000640.1, DPY19L1, PSMD14, PDIA3, SLC7A1, SOWAHC, CCDC125, RSPH1-DT, DAAM1, TMEM11,
ENSG00000254780, ENSG00000256464, PTK7, PDE6G, CDC6, ARHGAP11B-DT, SPR, LRRCC1, EIF3F, ENSG00000265415, SH3GL3, LGR6, ENSG00000217801, CLDN15, SCAF11, SAP30L-AS1, ENOPH1, ZNF778-DT, RPL13AP17, CCDC186, SLC35C1, SCARB2, POLR1B, VEZT, CHLSN,
MXRA8, RPS3, ENSG00000227028, AC112721.2, TNFRSF4, ENSG00000228274, NAP1L6P, SNAP29, VPS52, EEIG2, C21orf91, AL359711.2, TEX22, FBXO11, ENSG00000226942, IGFN1, BRF2, M6PR, SDCCAG8, PIGM, SLC24A4, BAG3, MRPS18C, COG4, GTF2A1-AS1,
RNU6-992P, ANXA6, 5S_rRNA, ENSG00000180071, SS18L2, SSX3, LINS1, ASAH2B, ENSG00000256028, LGALSL, DHRS13, HCN3, ZNF358, C11orf52, ENSG00000271361, ENSG00000279884, ANTXR1, ENSG00000242162, MAP1LC3B, ZNF619, ENSG00000235924, HSCB, RNF168, DELE1, LEMD1,
CR2, AC018521.4, ENSG00000253819, AC107373.2, STXBP4, PANX1, PPM1L, CD200R1L, ETS2, SRSF1, AC011468.5, AC087190.2, PGM2, YIF1A, FSIP1, PSMA3, BTBD8, ZNF668, NCMAP, HOGA1, ZNF225-AS1, RNU1-2, KCMF1, RCC2, CENPF,
SLC10A3, CHRNB2, KCTD21-AS1, CTDSP2, GRB7, TMEM45B, GTF2A1, NRAV, MMEL1, CILK1, SUGCT, ENSG00000260000, LOC101930100, FKBP4, PPP2R2C, ENSG00000164393, PDE6D, AC002310.4, TMEM127, LINC02889, RNU7-60P, PRKCQ-AS1, NDUFV1, CARMIL2P1, AC073896.4,
LRRC37A6P, SENP6, AP000290.1, TPD52L3, PRMT1, ENSG00000276718, LINC00706, BRMS1, CDCA2, HBQ1, ENSG00000268157, NFIL3, PRDX4, AL732292.2, IL3RA, UGT3A1, RER1, LINC02593, LGALS9, ESYT1, COL22A1, LNC-LBCS, PARD6B, CFAP58-DT, DESI1,
LINC03021, CHST6, NFIA, ENSG00000280734, FEZF1-AS1, TCERG1L, DIS3, DDX47, ZNF30, SPTSSB, ITGB6, EBNA1BP2, AC025752.1, EPM2AIP1, RNU2-63P, AC114956.1, KLHL11, MAP3K8, CEP89, CTU2, NOD1, ENTPD5, HSD17B7P2, CEND1, ENSG00000273025,
CHRNB1, EVI2A, MIR3928, E2F1, ENSG00000251184, PACSIN2, NUDT18, CUL7, FGA, GIMAP4, CFAP54, MFNG, ESRRA, SLC2A8, CDK5R2, TRBV20-1, CYP24A1, ATP2A3, EXOSC7, LY6S-AS1, ZC3H4, RNA5SP152, LCMT1-AS1, PARP3, SMAD1,
ENSG00000263063, MIS18BP1, MATN3, ACP3, RPS13P8, UBR3, ENSG00000279306, TTC27, KIDINS220, FAM86GP, EFHD2, VTRNA1-2, ZNF214, FBXO22, LINC02223, DNAJA3, ZNF566, ARHGEF7, ARHGEF28, ADAMTS14, APOLD1, DNAH11, LOC112268136, RAB11A, NRXN2,
ZNF559, MTAP, TMEM237, ECE1, DPP3, ZFHX2, TDRD10, NDST2, ENSG00000282501, PKP2, WDHD1, UBE2F, GPR61, ARID2, SLC7A2, SECTM1, ACOXL, UBR7, CITED1, ENSG00000267002, FBXO3, ENSG00000245330, LAMTOR2, NHSL1, ENSG00000223669,
MTMR7, SOCS5, ATP6V0E2, LRP6, TEX26-AS1, AURKB, PUS1, AC099541.1, YME1L1, CNRIP1, CRY1, AL139099.4, ENSG00000235042, TENT5A, AL162311.3, HERPUD2, FEM1C, SH3BP2, OVCA2, AC021016.3, ENSG00000259720, RNU6-645P, LINC02880, ENSG00000236816, VIM,
ENSG00000279601, SEBOX, AP000757.2, AC124067.2, PSMD10, AC078852.2, ENSG00000279605, ENSG00000229723, SDR42E1P5, TSC22D1-AS1, FTCDNL1, ZBTB14, ENSG00000272969, SERAC1, BBOX1-AS1, EFNB2, AC008525.2, ENSG00000233672, ENSG00000279803, PUM2, PIGBOS1, FBXO5, LMAN2, TRPM7, MANEA-DT,
SLURP1, ENSG00000258404, MIR5188, ZNF217, PPP1CA, SLCO2B1, CSKMT, USP48, PAICS, MIR4754, CD70, ENSG00000223725, ENSG00000267120, PDHX, TRIM4, ENSG00000256950, FAM133B, ZNF138, UPK2, ENSG00000269403, ITIH2, TRBV7-4, RNU7-27P, LOC100507053, ENSG00000243501,
TGFBI, GUSBP2, MGST1, NAMPT, RNA5SP493, RABGGTB, PGF, INTS5, SACK1G, AC092279.1, ENSG00000274430, AC034102.6, PTK2, AL158211.2, MIR1225, WHAMM, AC093523.1, EVL, NOS3, LINC01126, COL9A3, ACE, EEPD1, PRKAB2, DHX36,
WIPI2, RIC3-DT, TF, HMGA2-AS1, AL160411.1, RPL3P7, ENSG00000239539, LOC101927839, MCCC1, POFUT2, SNUPN, KCP, GON7, CORO1A, SNAI1, ENSG00000227910, MTMR8, OSBPL10, IMP3, DYRK4, ZIM2, SAMMSON, MXD3, SMAP1, ENSG00000261574,
PLD2, UBA52, PANO1, GNPNAT1, LOC100507562, NADSYN1, ENSG00000272967, ABHD13, ZNF821, ZNF737, HDAC3, HOXD11, DPP9-AS1, AC106028.2, APIP, ENSG00000237139, ENSG00000251396, CCDC137, ENSG00000214559, TTLL11-IT1, MIR3662, CDC37L1-DT, WNK4, SAP130, ACADL,
ENO4, AL807740.1, ASTN2, RNF144B, ANAPC10, SLAMF7, NCK2, GAS2, PEG10, CAMSAP2, UBE2D2, BHLHE23, EXOC6B, SORL1, AC009309.1, ACTN4, AC006116.9, U2SURP, DOP1B, ENSG00000225613, N4BP2, ENSG00000235420, ZNF692, HARS2, NDC1,
AL450263.1, DHRS11, CAAP1, ENSG00000261645, RSPH3, ENSG00000271596, HCST, ZHX3, HS1BP3, GEMIN8, HSPA4, PHACTR3-AS1, HK2-DT, PNMT, ENSG00000225205, TEDC1, ENSG00000273269, LOC102724479, ENSG00000216519, SPATA3, ZNF442, ENSG00000233806, LOC124900192, ENSG00000262001, RTF1,
AP4M1, RAB4A, SKA1, GIPC1, AC025048.1, AL139246.1, IDI1, DPY19L2P3, SHLD3, EGR2, IFT56, PGLS-DT, TAMM41, ASIC2, TMEM18, CDKL4, KCNJ15, ABITRAM, PRPF38B, RBM19, LOC100419741, PEX1, PICK1, MIR449C, SERPINH1,
SLC6A20, CATSPERB, CCZ1, WNT9A, SLC5A9, TSLIG2, TNNT3, RGN, MCM2, FBXO4, IGSF22, NAGS, DNAJC24, AC093752.2, SOX18, KRTAP12-3, AC092675.1, PCAT19, ENSG00000181135, Z93930.3, LOC105372430, CENPA, OPTN, NPPB, RCC2-AS1,
AL133215.1, HMGN1P6, CRISP3, AC009118.2, YBX3, AC010883.1, RPP14, VPS36, ENSG00000279174, GTSF1, POM121L2, TFDP2, SMYD2, TRIOBP, GPAT3, ENSG00000267395, SHISA5, MIF4GD-DT, ENSG00000267125, SLC12A7, BPGM, CDH24, LINC03015, CRELD2, MRPL20-AS1,
ENSG00000278953, PRRC1, ENSG00000233766, TMEM204, CDT1, BCL2, LARGE2, ENSG00000261226, ARID3B, CYP2W1, LINC00336, HELQ, ZNF638, MPRIP, UQCRC2, BRIX1, PAM, SAG, SNORA70, ATG4C, GZMOP, RAB28, MYO1B-AS1, ANKRD36, AL592494.2,
VCPIP1, IGF2R, BST1, BTK, ATL1, RNA5SP90, POFUT1, PTPRN, AC093248.1, AC104123.1, ZNF200, SNX3, LOC122539214, AC002128.2, AC096920.1, NKAIN4, DAP-DT, MAPDA, INSYN1, IL13RA1, ENSG00000279699, CRTC3-AS1, FBXW8, ENSG00000231584, CCDC77,
MIR1227, DTX2, TNFRSF8, SCAMP4, PRKAR1B, LINC03122, LINC00879, RNU6-638P, RNF43, TASOR, XRN2, MAGIX, ITPR1, PPP3CB-AS1, B3GALT6, BEND4, GPER1, NKAPD1, FBXO17, NT5C2, STRADA, ENSG00000229970, AC122688.2, TMEM63C, ZC2HC1A,
MRPL11, ARPP21, EPCIP-AS1, GRIP1, HPCAL1, SLC9C2, ENSG00000227925, RNU6-607P, KIN, ZC3H8, IL23R, RAD9A, KLK10, TMEM14C, SVOP, EWSAT1, E2F4, CLP1, C5orf34, CHN2, ZAR1L, PRH1, ORAI3, MIMS1, DGKQ,
CEROX1, LRG1, TRDMT1, LINC02454, MAN1C1, GTF2E1, H2BC15, IFT74, RNA5SP21, SLC25A42, GCH1, PFDN5, C1GALT1C1L, SPNS1, TFAM, SERINC3, ACOT1, TPCN1, SETDB2, PPP6C, MIA3, TRIM39, SHKBP1, TENM4, GPR153,
ENSG00000236307, TXLNGY, CALCA, DDR2, NPIPB2, ENSG00000231424, NCOA5, CIAO3, CCNC, HOXB3, ALG14, AP003400.1, AL357314.1, GPSM3, FLI1, ZNF454, ENSG00000279123, DIMT1, PKD1, WNT9B, ENSG00000270427, LOC105369306, MMACHC, H2AC11, ANKAR,
ENSG00000211808, MFSD6, GGCT, KPNA1, FBLN5, HMGN4, CARHSP1-DT, VWA5B2, AC015813.1, SLC38A5, ENSG00000245059, ZNF282, SLC37A1, EIF3E, ENSG00000278951, CYB5R4, TFAP4, AHNAK2, ZNF470, GGCX, TYW1B, ENSG00000272273, XKR5, TMEM131, AC007405.2,
OSBP2, ENSG00000258568, STK16, MTA1, UGP2, TTC9, RNU6-880P, TFPT, CABIN1, SLC6A6, AXL, ENSG00000280400, TBC1D31, RDH5, H2BC21, ZMIZ1-AS1, AC068724.1, TOR1A, LANCL2, BRD4, PLK5, SNHG25, OSGIN1, TTC23, PLK4,
ZC3H12D, ENSG00000258569, ENSG00000185168, CFAP69P1, ALDH4A1, PAWRP1, LOC730098, PIP5KL1, GALNT7, KRT8P12, LINC01465, HABP4, CKS2, KCTD9, SH3GL1, SCN2A, MOCS2, PRPF3, AL034349.1, HSPB1, RNU6-1055P, CDC42EP3, AC092687.2, KEAP1, YARS2,
MOB3B, MIR6089, LINC02028, AC012451.1, GLIS2, MIR1284, ENSG00000281613, CIDEB, TMEM220, RBMS2, ENSG00000213297, IZUMO4, CARD19, ENSG00000219992, AL139412.1, UPF2, FTCD, KCNK12, SIN3A, PCDHB1-AS1, FKTN-AS1, C11orf21, CFAP96, AC090115.1, B4GALT6,
SPIRE2, KLK6, JKAMP, RBM48, ENSG00000264845, ENSG00000187534, NCOA3, MGST2, AFG2B, KDM8, RFX7, AC017002.1, ENSG00000279212, RIC3, TMEM272, LINC01844, FAM86DP, SASH1, BTBD16, ATP8B2, LIG3, ENSG00000224277, TMEM140, HID1, ENSG00000278962,
PRIMPOL, DENND1A, MRPL4, AL359764.1, ZMYM1, ENSG00000277809, ENSG00000217950, ENSG00000257379, SUGT1, AC005696.1, SLC14A1, CAPN10, ZNF14, ANKLE1, EHHADH, SLC1A1, PSPH, PNMA2, MYRIP, ENSG00000279877, GLP2R, NUDT17, NOD2, WDR77, ENSG00000254536,
CHRNA5, AC005597.1, SNORD55, ICA1, SRSF7, TM9SF4, SIK2, FBXW5, BBS2, MGP, LRRN4CL, ENSG00000272104, ENSG00000260342, MLX, RBSN, ALPK1, ABHD14A, FRMD1, FRG1-DT, FCER1G, ENSG00000244239, ANXA9, GAR1-DT, ENSG00000256151, CHD6,
KLF2, ENSG00000233825, ENSG00000248587, MRPL36, RAD51C, TMEM35B, ITFG2, SP2, TTC39A, PTPMT1, DNER, KDELR3, AL121892.1, NCAPH2, ADD3-AS1, LOC124904917, CAPN12, GON4L, CPVL, JAK1, PRR36, DENND11, RPL27P4, PCDH10, SUPT3H,
AC007036.3, MAT2B, LMO2, LINC00958, PKM, LOC101926908, ENSG00000244086, AC005832.1, ENSG00000227615, SLC27A6, GJB2, TRAJ35, PCYT2, KDM5A, PEX3, HERC6, COG2, ID3, SERPINA10, INAFM2, AL391069.3, YIPF5, DCAF13, AC064805.1, NPHS1,
MEF2D, USP49, AC006116.5, MRPL40, CCR10, USP47, ATG7, TIMM8A, ENSG00000257129, RPUSD4, SERPINA11, COX7B2, ZNF876P, TRAV8-2, ZNF833P, HCG15, KYNU, ZNF577, GPSM2, ABLIM1, NCBP1, TMEM161B-DT, PPFIA4, AL353708.1, RN7SL633P,
AC011516.1, KBTBD11, LRRC7, UBE2I-AS1, TRAJ11, SOX9, ENSG00000220908, ETNK1, RNF135, ZNG1A, AC110769.2, XPNPEP3, ATXN10, ENSG00000260093, SLC22A15, C2orf92, LRRC8E, AMOTL2, CD101-AS1, BIRC3, SMS, HDHD5, RNU5E-6P, ENSG00000261886, PUDP,
NLRC4, SERPINA12, MSX2, OTOR, MICALL2, TPRG1, SMAP2, P3H4, CARS2, NAT1, AC092484.1, EMB, ENSG00000267140, CD276, AC008770.3, ENSG00000261884, MIR4500HG, ANAPC13, ZDHHC11, UPK1A, LOC105371899, TMEM63A, AC116036.2, TBC1D10A, SCAP,
SLC43A1, PRUNE1, UBE2D4, CNOT10, SRARP, ENSG00000186184, AC110285.5, AC012313.7, BCR, PCMTD1, TMEM67, CERS4, MFN2, AL357054.4, IFNLR1, IFT140, SNORA73A, C4orf36, ZNF337-AS1, ENSG00000280331, PCCB, DENND2C, MIR645, HRAS, CSRNP1,
ANKRD37, NPHP1, SHISA8, GLI4, C5, GPHA2, HAGHL, DBF4B, SLC25A18, CENPX, ENSG00000256128, ECD, MIR4479, CAP1P2, ACAP2, SEPTIN9, DRC12, MEST, MBOAT1, CIMIP4, RNF111, RFX5, MAST3, ZFYVE28, CD7,
ST7L, ZBTB35, CAMK2B, MYO1A, AFMID, SLC25A6, NOP10, GJA3, RN7SL392P, IQCH-AS1, GFM1, RPIA, AC243571.2, ITGA2B, TTC33, C11orf58, PARP15, CHD1, SPOUT1, TTYH2, WDFY4, ENSG00000259738, ENSG00000270708, OGT, ENSG00000176882,
ESPNL, RNF32, RHBDF1, AP5S1, BABAM1, CFAP418-AS1, ZDHHC3, VARS1, CD96, NEK7, ENSG00000258504, C9, KIRREL3, ENSG00000224856, SLTM, MIR3613, DNPEP-AS1, LINC01589, ITGB2-AS1, HNRNPL, PBX4, AIFM1, EXTL3, ENSG00000260375, AC051619.7,
FOXL2, EEF1A1P23, AC243585.2, ADPRH, TIAM2, PDIA6, ENSG00000267952, RPSA, TBC1D20, SMPDL3A, LOC124900637, LAPTM4A, ELOVL3, ENSG00000263788, RN7SL726P, AP000944.1, RAB2A, PROCA1, RASSF1-AS1, ORC6, ZNF343, ENSG00000224361, KRIT1, AL360012.1, MGAT1,
CDKN2B, LRFN3, TPI1P2, CSNK1D, SDAD1P1, SPATA20, LCMT1, MIR3616, TBC1D8-AS1, ARHGEF11, ENSG00000226859, MEX3D, RPS13P1, ADAMTS9, ATRAID, LINC01116, ENSG00000280304, ENSG00000236751, ART3, ENSG00000270859, ENSG00000249540, RGL1, PORCN, NCK1-DT, ENSG00000253665,
RNU6-287P, ENSG00000267582, PIERCE1, PCDH9, LINC00506, MIR4279, LEPROTL1, PARK7, TBX10, RCE1, LXN, HEIH, AC079610.1, TNFSF13, ENSG00000236636, RPAP1, AC113146.1, ARL13B, GEMIN5, MIR661, MBLAC1, LTB4R, TOR4A, RBPMS, MIR3155A,
HCRTR1, ZFAS1, FIZ1, BBS5, IL12A, MAPT, MED22, RAP1B, ABHD12, AL390816.1, SUPT20H, ENSG00000254973, ENSG00000280537, CFAP298-TCP10L, RNU1-8P, TMEM97, UBAP1, ENSG00000280302, ENSG00000254279, ENSG00000233720, GAB3, LIMK2, IL5, DOCK11, RNU4-83P,
AC138466.1, LOC100652758, ZMYND15, FAAP100, ENSG00000278993, RIPOR3, ZGPAT, TRGV4, ENSG00000234663, RAP2C-AS1, RINL, DDX23, ENSG00000270694, GK5, ITGB2, COPZ2, DCUN1D5, SSR2, PBXIP1, ENSG00000239985, LINC02098, LINC02572, ENSG00000280151, PGLYRP2, AF186192.3,
LINC03050, ENSG00000224032, ENSG00000255370, SAA4, SOD1, IL6ST, ENSG00000279637, EFCC1, LMNA, HLA-K, CFDP1, ENSG00000230910, SCARA3, ENSG00000244286, PTMA, LINC02957, QNG1, RNF121, AC084018.2, ANP32E, LCMT2, ENSG00000275674, STMN1, PET117, BUB1,
LINC01003, RAB32, TNKS2-DT, SYNCRIPP1, ENSG00000256632, DUSP12, PHACTR3, LRP5, AC112693.3, VAMP2, ENSG00000245768, RBM38, ENSG00000226976, C1QTNF6, CTRB2, PPP2R5A, LINC02716, CLCN7, LINC00881, ZNF675, NTMT1, COQ7-DT, OGFOD2, TMEM38B, EIF2AK2,
MYADM, QSER1, MUTYH, LYSMD4, TSNAX-DISC1, TMEM268, AC009133.3, ATP6V1G2, HSPA5, NCR3LG1, ENSG00000198948, FHIT, LINC01767, ASPHD1, ENSG00000238290, ZNF521, ENSG00000258402, ANKRD26, USP4, ENSG00000257343, ABLIM3, AC016876.3, URI1, LGR4, ENO3,
ENSG00000250247, ENSG00000273674, ADAT3, ENSG00000263405, LENG8-AS1, LRRC61, ENSG00000223899, VPS50, MIR3193, TAX1BP1-AS1, NKAPL, PIP4K2C, ZNF717, CLN3, CT70, RNU6-313P, TAPT1, RILP, FGFR1, MTPAP, CCDC102B, ENSG00000253455, SMOC1, TSPAN31, ING1,
ZNF587B, HPS1, SLC2A14, SF3B1, OLIG1, MIR6504, NSD2, CLSPN, TXN, ZMYM4-AS1, PPT1, ENSG00000279748, PDGFA, KLHL18, BHLHE40, MTSS2, DENND1C, AC090617.1, TTC39C, BLTP1, AC005921.2, LINC02323, CD79B, AP003119.3, PPP1R14B,
LTA4H, C4BPA, ACOT9, ENSG00000278922, ENSG00000242507, RGCC, DEPTOR, SMG1P1, TAF1B, DISC1, TRIM68, ICAM5, WDR12, SLC52A2, SLC36A4, ZNF628, ZFAND6, MAN1A1, ASTILCS, ZNF436-AS1, IPO11, MIR155HG, KCNH2, PRDM8, MYO5B,
HACD1, AC020659.2, TRAV2, AC015795.1, CYB5R3, TMEM200B, PLCXD1, UQCRQ, MIR4482, SSR4P1, KRTAP5-5, RESF1, LIN54, GRM7, CABP1, PSMA5, UIMC1, ENSG00000259685, MTX1, COQ2, NEIL3, ANK2, GRIN2A, WDR11, COL6A2,
DACT3-AS1, FOXJ1, SSX2IP, AKR1B1, CHCHD1, TMCC1, LOC284788, KLHL5, XPO1, GPX1, LOXL2-AS1, PRDX5, VDAC3, TRMT11, RTL6, ENSG00000265888, CRELD1, RING1, PON1, AC073283.2, MED30, KSR1, SPHK2, FAM86HP, ACSL4,
SNHG15, MOCS2-DT, ENSG00000251431, AZU1, MFSD8, CERS6, SDHC, HMOX2, SMAD7, MKLN1, AL645941.1, BCS1L, ENSG00000230157, SPRTN, AL163953.1, TM4SF1, DCAF4, HS3ST4, ENSG00000225513, TAF13, B2M, OSBPL7, ENSG00000266865, ZNF613, RNA5SP456,
SMARCC1, ZNF33B, PRDM16-DT, AC012456.2, CA12, RUNX3, CPT1C, PHACTR2, RN7SL3, NALF1, PCCA, ENSG00000225813, TRIM44, AC012409.1, CLUH, MCOLN2, EIF2B2, FUCA2, SDHAF2, CENPB, AC111194.1, ENSG00000235494, WDR5B-DT, ZFYVE21, LDHD,
MRPS28, COQ6, HELB, ERG, REXO5, STUB1-DT, LOC100287808, AC026469.1, PMEL, ENSG00000236021, RNU6-384P, L29074.1, AC016405.2, FZD1, LOC124904072, CEP131, MIR3945, HSD17B2, MIR3161, NTAN1P2, COLCA1, NFYA, ENSG00000272081, SLC43A2, ENSG00000213228,
PSMC3, RFT1, CAGE1, TAF15, NKD2, PNRC1-DT, GOLGA7, CELF1, AL157813.1, RHOQ, ZNF702P, CTSE, RPS10P30, RTN4IP1, ENSG00000280262, TMPRSS3, ATP1A3, WDR5, ENSG00000274647, AL161782.1, APOM, AC093249.2, CZIB, RGS16, DNAJA2-DT,
TFB2M, ENSG00000274760, ITGA9, NAALAD2, CCAR2, SETD2, METTL5, CYP39A1, CYP27B1, SCARNA2, AC126763.1, ASPSCR1, RPL30P12, CT75, RNF38, STAT3, FAM86JP, RPS6KA3, ENSG00000258527, PDLIM5, DBR1, EIF4A1, CPSF7, SEPTIN4-AS1, MAPK3,
HDHD3, CDH4-AS1, TMEM255B, AL354674.1, UBL5, LOC124903639, RNASEL, RPS11, TMEM120B, LATS1, ASH2L, CHMP3, TRAV40, ENSG00000259171, AC010745.3, ENSG00000182000, MICAL2, MLST8, APOBEC3B, RGS7, TBPL2, ENSG00000260411, ENSG00000260403, AC145285.2, CFAP58,
PABPN1, CDC40, PLSCR2, GTF2B, FGL2, FGL1, ENSG00000275161, TLK1, SLC25A45, ZNF763, LINC00857, USP27X, NFRKB, FAM107B, SEMA7A, DDX60, CYRIB, TVP23C, RPS20P29, IARS1, GNG2, ZNF581, UNC5B, AC122138.1, ENSG00000273654,
RMDN2, TTC36-AS1, LINC02727, AC008403.3, XBP1, ENSG00000225979, CCT6P1, ERVFRD-1, TNFRSF10B-AS1, CLDN6, DANCR, TFIP11-DT, HNRNPH3, ENSG00000228432, CSTPP1, IL10RA, ENSG00000259088, ACTL8, GNS, AL139393.2, CYP1A1, RAI1, SLFN11, FOXL2NB, RPS17,
CEBPD, NCBP2AS2, SCML1, ENSG00000269095, ANGEL1, AC005529.1, AC010327.5, IL17REL, ZNF56P, TFRC, KMT2C, DMRTA2, TBXT, ENSG00000277755, PRNP, FAM131B-AS2, ENSG00000227660, DUSP3, AJ003147.2, ENSG00000232203, CCL5, PDZD9, LOC124908064, AC011816.2, UBAP2,
FHIP2B, EMG1, DYNC1LI2, ENSG00000267764, TRPV4, BMPER, MIEF2, JADE2, SEMA3C, CRY2, LINC01235, AC020765.2, NFKB1, COL19A1, SNTG2-AS1, LOC101926907, MYL12-AS1, AC010973.2, GP6, ENSG00000133808, CSTF3, CASKIN1, INCENP, CLEC12B, C16orf46,
AP003396.3, COA7, LINC01448, WDR36, AC019349.1, HLA-C, ANKRD40, LINC01909, CEBPG, ZSCAN29, LINC01140, ECRG4, ENSG00000266891, PTP4A2, LUCAT1, COXFA4L3, AL161668.1, SPTAN1, LOC101928401, C6orf52, TTC24, COLGALT1, NUTM1, AL353597.1, DAZAP2,
MROH1, TRNT1, BAX, CREBZF, DCXR-DT, MRPL15, AL513327.1, AL355310.3, ZNF263, GNAI2, ZNRF1, HOXB2, MRPL46, RPS6KA6, GNL3, GRIK5, SCN4A, CLTC, ENSG00000264630, RPL13A, ODAD3, MKRN3, MIR6855, OSCP1, ENSG00000225442,
NMD3, PEAK3, GNMT, SYS1, ENSG00000272146, PIGB, PICART1, SNHG10, MYO1C, PCSK1, RIOK3, UCN2, SPA17, ADPGK, ZNF594, OSGEPL1, ENSG00000278144, LAD1, YWHAE, RSL1D1, AXDND1, BIRC5, BRDT, RRP15, IGLV9-49,
NUDT1, LINC01353, NNMT, PITX1-AS1, MCAM, MAPK13, GNPTAB, APOB, NREP, CCNQ, ENSG00000260031, TNFRSF21, hsa-mir-423, LTB4R2, GTF2IRD1, ENSG00000226856, C3orf52, UPF1, RN7SL444P, FIBCD1, ENSG00000227803, ZNF549, GPA33, MS4A14, AL008635.1,
STK25, TIMM21, HES4, BBS10, ENSG00000235663, FEM1B, RNF223, HSPA1A, PKN1, PKDCC, PRMT2IP, MT2A, FTSJ1, ITGB4, NELFB, EPDR1, AC016027.1, ENSG00000233998, SPRY2, CHST15, RALGAPB, CT55, RUSF1-DT, ENSG00000236797, WIZ,
ENSG00000269181, LOC100505774, ARNT, NCOA2, CALM3, ILRUN, SRRM2-AS1, NOP16, ARL14EP, TNFSF18, ENSG00000249085, THBS4, SEPTIN10, LOC124906209, HLCS, ANGPTL2, AL138762.1, ENSG00000233780, ENSG00000262691, PCDHA10, HMGA2, FAM220A, HLA-H, ZNF517, ENSG00000281348,
LYAR, RPL7P44, AC090970.1, AC103724.3, SMIM10, LOC102723544, KCNN4, ENSG00000280603, CENPK, DISP3, ENSG00000267282, UTP20, RNA5SP252, LINC02891, GUF1, KPNB1, GMEB1, ENSG00000272192, SYT5, NUPR1, ASPDH, CCDC148, ENSG00000178734, RPSAP74, GPC6,
WDR93, PES1P1, DACT1, ENSG00000272931, ENSG00000225138, TMEM33, MADCAM1, COX5B, ENSG00000279650, RPL32P4, DIS3L-AS1, PAPOLA, TOMM40L, DKKL1, RN7SL521P, TOMM7, AC005280.1, GTF2A2, PCDH10-DT, ENSG00000253172, RS1, DDX51, ENSG00000280247, ENSG00000250678, ENSG00000227864,
ENSG00000270136, SH3BP5L, EXOC3L2, ERVE-5, MAGI2-AS3, H2AZ2-DT, ENSG00000256566, GPR19, ZNF280C, THTPA, IFI16, CMTR2, QKI, ENSG00000261471, ENSG00000259003, ZNF888, SGPP1, ENSG00000236180, PIP4K2B, NOG, ZNF554, GYS1, ENSG00000225365, ZNF48, ABHD18,
EGFL7, HSD17B1, RHOC, KIF13B, FKBPL, ENSG00000267598, NUP210L, SEC24B-AS1, AC010504.1, OCEL1, TIE1, ATXN7L2, SUGP2, AF129075.2, FBXO15, STIM2-AS1, ENSG00000229703, ENSG00000268744, HOXA10-HOXA9, CTTNBP2NL, SNX9, USP2-AS1, TMOD3, IDS, FZD10,
RWDD3, LRRN2, FAM117B, TTC22, ENSG00000272933, SERPINA5, ENSG00000235361, TEAD3, SERPINB8, ARAF, RPL10, UHRF2, JUND, RPL39L, AC012615.1, RANBP3-DT, VAX2, LOC105370764, PGCKA1, FRS2, ENSG00000236505, GCKR, CFAP206, GAST, ZNF606-AS1,
ATF1, ENSG00000266036, MAPK11, COPZ1, RASSF3, MT-TK, AC009113.2, CD164, GPR35, MKS1, NELFE, PELP1-DT, SLC25A25, TBC1D13, RPS6KA2, NAA20, ZNF695, LINC02014, CRYGN, ADRA1D, ENSG00000266929, ILF3-DT, MAGI2, DCAF7, EXOSC10,
ENSG00000250244, LOC124904983, GGPS1, MUC1, AC008738.1, CNIH1, TLN2, AP1G1, MSRB2, VMA12, FRA10AC1, EPB41L5, FBXO7, H2BC12, METTL22, RNU6ATAC11P, IDUA, ZCCHC10, MCM6, RNU5B-4P, EAF2, TBC1D2, ZNF85, RMND1, GTF2I,
AHCTF1, PIK3AP1, CCDC175, ACLY, FOXB2, H2BC8, CALHM2, MCOLN1, ZNF331, PHOSPHO1, TCF25, LOC105374308, ENSG00000259354, C1orf122, ARHGAP42-AS1, PCOLCE, BCL7B, ENSG00000275634, LDHA, ABCF2, KMT2D, TMEM177, SFRP4, MIR4304, NSA2,
U73169.1, CUL5, RNU6-135P, PLIN3, AJUBA, SLC38A11, CDH15, CHRND, SMIM31, RNU4-50P, LOC100130602, CSF3, SNORD3G, MIR3188, RNA5SP528, DPY19L2P2, ENSG00000232788, RAP2B, SRRM1, NEIL2, SGMS2, STAM, LINC02175, ENSG00000233797, ZKSCAN3,
SPAG9, NOXA1, KCNC4-DT, HIBCH, GPR83, ATP2B4, C2orf72, HOXB-AS1, ADAM22, TNFAIP8, ARHGEF4, SEC23IP, UBE2E3, AP2S1, PEDS1-UBE2V1, PKN3, ORMDL2, ZNF250, CDC25B, VPS35, TGFB2, EIF1AY, BCL11B, RPA3, PLEKHA3,
TP53, TRIM74, ECT2, ZNF236, DNAJC8, COX19, ENSG00000103472, ENSG00000237951, ANXA2R, TMEM181, RPL29, AP001432.1, HAP1, EIF5A, COPG2, LMBR1L, LINC01271, LINC-PINT, DIRAS2, ADTRP, SHQ1, UBASH3B, HEY1, AC011824.4, PIK3R5,
ENSG00000260669, KCTD13, CCNG2, AANAT, ERMP1, ZNF792, TRPM3, DPM2, EPHA1-AS1, SEMA3G, LINC02275, ENSG00000274934, SEMA4A, GUK1, ATP6V1FP1, LNCATV, MACC1, MIR3675, PIGA, ENSG00000226853, GPR173, SPDYC, EIF3J-DT, ATG101, LYPD2,
HDIP1, ENSG00000254454, BIRC2, ZNF44, DENR, PPFIBP1, RBBP6, LYPD5, SNX1, MBD3, CSE1L, SNX10-AS1, SMYD5, CIAO1, NUP210P1, ENSG00000233529, USP38-DT, DCHS1, COQ8A, FOSL2, ZNF322, TMEM132D-AS1, DNAJC9-AS1, LSM1, TNFSF8,
G2E3, NOS1AP, EXOSC8, PLG, NCR3, AC091564.6, CLDN9, AL352984.1, ZPLD2P, NR1H2, ECE2, RASGRP1, FZD8, CCDC86P2, SBDSP1, PSME2, TMEM50B, AL118558.3, CTSA, AC011455.1, MARCKS, SF3B4, NRN1, IFI30, ENSG00000269054,
AL161756.1, AP001437.1, MTG2, AKTIP, ENSG00000260735, CABLES1, MPV17, ENSG00000273291, SLC66A2, AL023881.1, AL360270.3, AL358790.1, ENSG00000230142, BASP1-AS1, MVK, OTOP2, CNBD1, NR1H4, ENSG00000259910, ENSG00000272662, PLEKHG5, UPF3B, GPATCH8, SLC25A17, ZNF736,
BTLA, SNAP23, TFDP1, ENSG00000256343, ZFYVE1, MIR4669, RECQL4, SLC35E1, RUFY3, AC087752.4, ZNF140, TRPM4, ADAD2-AS1, CRYAB, AL354892.1, TMEM120A, UBXN1, MRPL49, PCDHGB1, SP7, MIR3153, MYEF2, AL359232.1, AL365356.4, NLGN2,
SPEG, ENSG00000280032, IRF3, ZNF449, HUNK, BCL6, TIMCC, AC139149.1, CTH, RNF141, ZFPM2, RN7SL513P, MFF-DT, ARL11, NDUFB9, AL606970.1, ANO9, SLC67A1, SLIRP-OT1, MEF2C, AC104534.1, IGF2BP2, CRIP2, MIPOL1, KLK11,
ENSG00000279410, TNFRSF10A, ENSG00000246898, TRIP4, CCDC107, ENSG00000237073, P2RX4, MYRF, EOLA1-DT, GCLC, ZNF225, KMT2B, SENP8, ITPR2, ELMO1, PPARD, LOC124901355, GRM1, ENSG00000249372, AC079313.2, SH3BGR, WASHC2A, EEF1A1, ENSG00000267396, FKBP9P1,
MIR6815, ZNF572, FAM43A, PCDHA5, ENSG00000258728, PRR11, ANKRD46, ENSG00000260420, CNPY3, LINC02015, SYT7, AC007220.1, GNG11, SCO1, ENSG00000154874, DEPP1, CALCOCO1, MIR4736, TAP1, CCT6B, ADAM15, TFR2, KHDRBS2, SLC2A11, TAFA2,
ACACB, LYSMD1, DYRK2, ENSG00000258777, SBSPON, UQCRC1, ENSG00000240429, HYAL2, ENSG00000223398, USF2, MRPL51, VMA22, MIR9-1HG, EIF3L, SLC4A8-AS1, ENSG00000278013, UVRAG, AC011491.3, ZNF567, IGSF21, MORN5, NSUN7, CNOT11, SAYSD1, FAM221A,
ARL6IP5, PPDPF, AC004053.1, CDK9, ENSG00000260778, HEG1, RAPH1, AC004597.1, STEAP1, DNAJC27, AC090409.1, GCSAML, AC142472.1, PNPLA6, PIDD1, SLC26A10P, RNFT2, CA13, RPL13, WDR73, ENSG00000280367, ENSG00000270761, HPR, ENSG00000279320, ATP5MF

Factor: GABPA (GA binding protein transcription factor subunit alpha)
